# Myeloid-derived suppressor cell, Blood, Hepatocellular Cancer

Organism: Homo sapiens
Source: CellMarker 2.0
Tissue: Blood
Condition: Hepatocellular Cancer

Marker genes (2):
- CD33 (CD33 molecule): experiment (PMID 28939663)
- ITGAM (integrin subunit alpha M): experiment (PMID 28939663)

Cell Ontology: CL:0000889
Papers: Hepatoma-intrinsic CCRK inhibition diminishes myeloid-derived suppressor cell immunosuppression and enhances immune-checkpoint blockade efficacy. Gut 2017 (PMID 28939663)
